Set: vascular endothelial growth factor signaling pathway (GO:0038084)
Species: Danio rerio
Database: FishEnrichr library GO Biological Process GeneRIF Predicted zscore
Set type: genes predicted for the term from their co-expression with genes already linked to it

Genes (89):
abrab acvrl1 adgra2 ahr2 amotl2a aqp8a.1 avpr1ab bmp10 ccdc80 cdh5 creb3l2 crip2 crispld2 csrp1a cxcl18b dpt dusp6 ednraa egfl7 egfra egr1 eng epas1b esama etsrp
fermt2 fgfrl1b flt1 flt4 fosab fosl2 foxc1b frem1b has2 heg1 hes1 hspg2 igf2b il4r.1 il6st itga5 jdp2b kank3 kdm6ba kdr kdrl kif7 klf2b klf4 lrp5
macf1a mcamb mical2a mmp15b mtf1 mthfd1a mul2 myo18ab myo1cb myog notch1b ntn1a pdgfrb pdlim5a piezo1 popdc2 prdm5 rhoua robo4 sdc4 smad7 socs3a sox18 sox7 spry4
stab2 stat3 tcf21 tgfb1a tgfb2 tie1 tll1 tmem88a trpv4 vegfd vps39 wt1a wt1b zdhhc16a
